Zinc finger, MIZ-type
Homo sapiens, Harmonizome dataset InterPro Predicted Protein Domain Annotations

Link: https://www.ebi.ac.uk/interpro/entry/IPR004181
Set type: protein domain
Association: protein-protein domain associations by sequence similarity to domain signatures
Measurement: association by computational motif search

Genes (7):
- PIAS4 (protein inhibitor of activated STAT 4)
- ZMIZ2 (zinc finger MIZ-type containing 2)
- PIAS1 (protein inhibitor of activated STAT 1)
- NSMCE2 (NSE2 SUMO ligase component of SMC5/6 complex)
- PIAS2 (protein inhibitor of activated STAT 2)
- PIAS3 (protein inhibitor of activated STAT 3)
- ZMIZ1 (zinc finger MIZ-type containing 1)
